Organism: Homo sapiens
Source: Rat Genome Database disease ontology annotations
Evidence codes: EXP inferred from experiment; IAGP association of genotype and phenotype

Genes annotated directly (107):
- ADAMTS3 (ADAM metallopeptidase with thrombospondin type 1 motif 3): IAGP from ClinVar PMID:30450763
- ANKH (ANKH inorganic pyrophosphate transport regulator): IAGP from ClinVar PMID:25741868
- APC (APC regulator of Wnt signaling pathway): IAGP from ClinVar PMID:17963004
- ARFGEF1 (ARF guanine nucleotide exchange factor 1): IAGP from ClinVar PMID:25741868
- ARID1B (AT-rich interaction domain 1B): IAGP from ClinVar PMID:25741868
- ARID5B (AT-rich interaction domain 5B): IAGP from ClinVar PMID:25741868
- ASH1L (ASH1 like histone lysine methyltransferase): IAGP from ClinVar PMID:25741868
- ASXL1 (ASXL transcriptional regulator 1): IAGP from ClinVar PMID:16412590
- ASXL3 (ASXL transcriptional regulator 3): IAGP from ClinVar PMID:25741868
- ATP7A (ATPase copper transporting alpha): IAGP from ClinVar PMID:18414213
- C2CD3 (C2 domain containing 3 centriole elongation regulator): IAGP from ClinVar PMID:25741868
- CASK (calcium/calmodulin dependent serine protein kinase): IAGP from ClinVar PMID:18414213
- CC2D1A (coiled-coil and C2 domain containing 1A): IAGP from ClinVar PMID:25741868
- CC2D2A (coiled-coil and C2 domain containing 2A): IAGP from ClinVar PMID:16199547
- CCDC174 (coiled-coil domain containing 174): IAGP from ClinVar PMID:25741868
- CDK13 (cyclin dependent kinase 13): IAGP from ClinVar PMID:25741868
- CHD7 (chromodomain helicase DNA binding protein 7): IAGP from ClinVar; IAGP from ClinVar PMID:18505430
- CLPB (ClpB family mitochondrial disaggregase): IAGP from ClinVar PMID:16199547
- COL2A1 (collagen type II alpha 1 chain): IAGP from ClinVar PMID:20179744; IAGP from ClinVar PMID:25741868
- COMMD8 (COMM domain containing 8): IAGP from ClinVar PMID:25741868
- CREBBP (CREB binding lysine acetyltransferase): IAGP from ClinVar PMID:18414213; IAGP from ClinVar PMID:25741868
- CTCF (CCCTC-binding factor): IAGP from ClinVar PMID:25741868
- CTSK (cathepsin K): IAGP from ClinVar PMID:10074491
- CTU2 (cytosolic thiouridylase subunit 2): IAGP from ClinVar PMID:25741868
- CUL4B (cullin 4B): IAGP from ClinVar PMID:17236139
- CYP11B1 (cytochrome P450 family 11 subfamily B member 1): IAGP from ClinVar PMID:23940125
- ECEL1 (endothelin converting enzyme like 1): IAGP from ClinVar PMID:25741868
- EFTUD2 (elongation factor Tu GTP binding domain containing 2): IAGP from ClinVar PMID:25741868
- EP300 (EP300 lysine acetyltransferase): IAGP from ClinVar PMID:25741868
- EPG5 (ectopic P-granules 5 autophagy tethering factor): IAGP from ClinVar PMID:25741868
- FBN1 (fibrillin 1): IAGP from ClinVar PMID:17657824
- FGD1 (FYVE, RhoGEF and PH domain containing 1): IAGP from ClinVar PMID:25741868
- FGFR1 (fibroblast growth factor receptor 1): IAGP from ClinVar PMID:10861678
- FLNB (filamin B): IAGP from ClinVar PMID:16752402
- FRMPD4 (FERM and PDZ domain containing 4): IAGP from ClinVar PMID:25741868
- FRYL (FRY like transcription coactivator): IAGP from ClinVar PMID:25741868
- GNAO1 (G protein subunit alpha o1): IAGP from ClinVar PMID:25741868
- HNRNPU (heterogeneous nuclear ribonucleoprotein U): IAGP from ClinVar PMID:25741868
- HUWE1 (HECT, UBA and WWE domain containing E3 ubiquitin protein ligase 1): IAGP from ClinVar PMID:25741868
- IFT54 (intraflagellar transport 54): IAGP from ClinVar PMID:25741868
- KCNK9 (potassium two pore domain channel subfamily K member 9): IAGP from ClinVar PMID:25326635
- KDM3B (lysine demethylase 3B): IAGP from ClinVar PMID:25741868
- KIF11 (kinesin family member 11): IAGP from ClinVar PMID:25741868
- KMT2D (lysine methyltransferase 2D): IAGP from ClinVar; IAGP from ClinVar PMID:20711175; IAGP from ClinVar PMID:21280141
- LBR (lamin B receptor): IAGP from ClinVar PMID:25741868
- LEO1 (LEO1 component of Paf1/RNA polymerase II complex): IAGP from ClinVar PMID:25741868
- MAGEL2 (MAGE family member L2): IAGP from ClinVar PMID:25473036; IAGP from ClinVar PMID:27195816
- MAP3K7 (mitogen-activated protein kinase kinase kinase 7): IAGP from ClinVar PMID:25741868
- MBTPS2 (membrane bound transcription factor peptidase, site 2): IAGP from ClinVar PMID:25741868
- MT-TL1 (mitochondrially encoded tRNA leucine 1 (UUA/G)): IAGP from ClinVar PMID:10799437
- MYCN (MYCN proto-oncogene, bHLH transcription factor): IAGP from ClinVar PMID:15821734
- MYO7A (myosin VIIA): IAGP from ClinVar PMID:17361009
- NALCN (sodium leak channel, non-selective): IAGP from ClinVar PMID:25741868
- NBAS (NBAS subunit of NRZ tethering complex): IAGP from ClinVar PMID:25741868
- NEXMIF (neurite extension and migration factor): IAGP from ClinVar PMID:28492532
- NPC1 (NPC intracellular cholesterol transporter 1): IAGP from ClinVar PMID:28492532
- NSD1 (nuclear receptor binding SET domain protein 1): IAGP from ClinVar; IAGP from ClinVar PMID:12464997
- NSD2 (nuclear receptor binding SET domain protein 2): IAGP from ClinVar PMID:23823660
- NUDT2 (nudix hydrolase 2): IAGP from ClinVar PMID:25741868
- PHIP (PHIP subunit of CUL4-Ring ligase complex): IAGP from ClinVar PMID:25741868
- POLG (DNA polymerase gamma, catalytic subunit): IAGP from ClinVar PMID:11555352; IAGP from ClinVar PMID:12210792
- PPP2R1A (protein phosphatase 2 scaffold subunit Aalpha): IAGP from ClinVar PMID:25741868
- PQBP1 (polyglutamine binding protein 1): IAGP from ClinVar PMID:21267006
- PRMT9 (protein arginine methyltransferase 9): IAGP from ClinVar PMID:25741868
- PRRX1 (paired related homeobox 1): EXP from CTD PMID:23444262
- PTPN11 (protein tyrosine phosphatase non-receptor type 11): IAGP from ClinVar PMID:24033266
- PURA (purine rich element binding protein A): IAGP from ClinVar PMID:25741868
- RAF1 (Raf-1 proto-oncogene, serine/threonine kinase): IAGP from ClinVar PMID:17603482
- RBBP5 (RB binding protein 5, histone lysine methyltransferase complex subunit): IAGP from ClinVar PMID:25741868
- RSF1 (remodeling and spacing factor 1): IAGP from ClinVar PMID:25741868
- SCN2A (sodium voltage-gated channel alpha subunit 2): IAGP from ClinVar PMID:23934111
- SETD5 (SET domain containing 5): IAGP from ClinVar PMID:25741868
- SF3B4 (splicing factor 3b subunit 4): IAGP from ClinVar PMID:22541558
- SHOX (SHOX homeobox): IAGP from ClinVar PMID:21681106
- SIN3A (SIN3 transcription regulator family member A): IAGP from ClinVar PMID:25741868
- SKI (SKI proto-oncogene): IAGP from ClinVar PMID:23023332; IAGP from ClinVar PMID:28492532
- SLC25A46 (solute carrier family 25 member 46): IAGP from ClinVar PMID:25741868
- SLC2A1 (solute carrier family 2 member 1): IAGP from ClinVar PMID:21555602
- SLC2A10 (solute carrier family 2 member 10): IAGP from ClinVar PMID:16550171
- SMARCA4 (SWI/SNF related BAF chromatin remodeling complex subunit ATPase 4): IAGP from ClinVar PMID:25741868
- SMC1A (structural maintenance of chromosomes 1A): IAGP from ClinVar PMID:17273969
- SMPD4 (sphingomyelin phosphodiesterase 4): IAGP from ClinVar PMID:25741868
- SOS1 (SOS Ras/Rac guanine nucleotide exchange factor 1): IAGP from ClinVar PMID:16267129
- SOX11 (SRY-box transcription factor 11): IAGP from ClinVar PMID:25741868
- SPOP (speckle type BTB/POZ protein): IAGP from ClinVar PMID:25741868
- SURF1 (SURF1 cytochrome c oxidase assembly factor): IAGP from ClinVar PMID:28492532
- TANC2 (tetratricopeptide repeat, ankyrin repeat and coiled-coil containing 2): IAGP from ClinVar PMID:25741868
- TCF20 (transcription factor 20): IAGP from ClinVar PMID:25741868
- TCOF1 (treacle ribosome biogenesis factor 1): IAGP from ClinVar PMID:25741868
- TMEM208 (transmembrane protein 208): IAGP from ClinVar PMID:25741868
- TP63 (tumor protein p63): IAGP from ClinVar PMID:17224651
- TPM3 (tropomyosin 3): IAGP from ClinVar PMID:25741868
- TRIO (trio Rho guanine nucleotide exchange factor): IAGP from ClinVar; IAGP from ClinVar PMID:25741868
- TRMU (tRNA mitochondrial 2-thiouridylase): IAGP from ClinVar PMID:19732863
- TSC1 (TSC complex subunit 1): IAGP from ClinVar PMID:25741868
- TSC2 (TSC complex subunit 2): IAGP from ClinVar PMID:18792920
- TSPEAR (thrombospondin type laminin G domain and EAR repeats): IAGP from ClinVar PMID:24033266
- TUBA1A (tubulin alpha 1a): IAGP from ClinVar PMID:20466733
- UNC80 (unc-80 subunit of NALCN channel complex): IAGP from ClinVar; IAGP from ClinVar PMID:28492532
- UTP20 (UTP20 small subunit processome component): IAGP from ClinVar PMID:25741868
- VPS13B (vacuolar protein sorting 13 homolog B): IAGP from ClinVar PMID:15141358
- WBP11 (WW domain binding protein 11): IAGP from ClinVar PMID:25741868
- WDR35 (WD repeat domain 35): IAGP from ClinVar PMID:25741868
- WNK3 (WNK lysine deficient protein kinase 3): IAGP from ClinVar PMID:25741868
- WNT1 (Wnt family member 1): IAGP from ClinVar PMID:25741868
- ZMIZ1 (zinc finger MIZ-type containing 1): IAGP from ClinVar PMID:25741868
- ZNF292 (zinc finger protein 292): IAGP from ClinVar PMID:25741868

Genes annotated directly: IAGP from ClinVar (14):
- ACTB (actin beta)
- ANKRD11 (ankyrin repeat domain 11)
- BAZ2B (bromodomain adjacent to zinc finger domain 2B)
- BCL11B (BCL11 transcription factor B)
- CACNA1A (calcium voltage-gated channel subunit alpha1 A)
- COL1A1 (collagen type I alpha 1 chain)
- DDX3X (DEAD-box helicase 3 X-linked)
- ERF (ETS2 repressor factor)
- FAT4 (FAT atypical cadherin 4)
- IQGAP1 (IQ motif containing GTPase activating protein 1)
- KIF21A (kinesin family member 21A)
- KMT2C (lysine methyltransferase 2C)
- PAFAH1B1 (platelet activating factor acetylhydrolase 1b regulatory subunit 1)
- PNKP (polynucleotide kinase 3'-phosphatase)

Further genes annotated to more specific terms (1):
FGFR2

Disease: Retrognathia
A physical misalignment of the upper (maxilla) and lower (mandibular) jaw bones in which either or both recede relative to the frontal plane of the forehead.
Identifier: DOID:9001031
Synonyms: Mandibular Retroposition; Mandibular Retropositions; Mandibular Retrusion; Mandibular Retrusions; Maxillary Retroposition; Maxillary Retropositions
Parent terms: is a Jaw Abnormalities; is a Mandibular Diseases
Child terms with annotated genes: Scaphocephaly, Maxillary Retrusion, and Impaired Intellectual Development (1)
